Organism: Homo sapiens
Source: Harmonizome dataset GO Biological Process Annotations 2015
Set type: biological process

Genes (54):
AAK1, ASCL1, BCL6, BEND6, BMP7, CD46, CHAC1, DLK1, DLK2, DLL1, DLX1, DLX2, DTX1, EGFL7, EYA1, FBXW7, FGF10, GALNT11, GATA2, GDPD5, GSX2, HES1, HES5, HEY1, HEY2,
HIF1AN, IL6ST, ITGB1BP1, JAG1, KIT, LFNG, MAGEA1, MESP1, MFNG, NEURL1, NFKBIA, NOD2, NRARP, NUMB, PDCD10, POGLUT1, POSTN, RFNG, RITA1, RMP64, SLC35C1, SLC35H1, SOX2, STAT3, TP63,
TSPAN14, TSPAN15, TSPAN5, WNT1

Set: regulation of notch signaling pathway
Any process that modulates the frequency, rate or extent of the Notch signaling pathway. (Gene Ontology, GO_0008593)
Link: http://amigo.geneontology.org/amigo/term/GO:0008593
